Gene list: EKLF-21900194-ERYTHROCYTE-MOUSE
Species: Mus musculus (genes given as human orthologs)
Database: Harmonizome dataset ChEA Transcription Factor Binding Site Profiles
Study: PMID:21900194
Set type: transcription factor binding site profile
Association: gene-transcription factor binding site profile associations from low-throughput or high-throughput transcription factor functional studies
Measurement: association by data aggregation

Genes (1221):
AAAS, AARSD1, ABCB10, ABCE1, ABCF1, ABHD11, ABTB1, ACADS, ACAT1, ACBD4, ACBD5, ACBD6, ACHE, ACLY, ACOT11, ACP5, ACSL5, ACSS1, ACTG1, ACTL6A, ADD3, ADGRG1, ADI1, ADIPOR1, ADK,
ADPGK, ADPRH, ADPRS, ADRA2B, ADRB2, AFF1, AGGF1, AGPAT5, AIFM1, AK3, AKAP13, AKAP7, AKR1B1, AKT1, ALAS2, ALDH18A1, ALDH2, ALDH9A1, ALDOA, ALG8, ALYREF, AMIGO3, AMPD2, ANK1, ANKRD13A,
ANKRD27, ANKRD52, ANKRD9, ANP32A, AP1B1, AP1S1, AP2A1, AP3S1, AP5S1, APBB1IP, APOA1, AQP1, ARF3, ARF6, ARFGAP3, ARHGAP45, ARHGEF1, ARHGEF12, ARID1A, ARID3B, ARL5A, ARPC1B, ARPP19, ARRB2, ARRDC2,
ASB1, ASH2L, ASNS, ASNSD1, ASRGL1, ATAD1, ATAD3A, ATG14, ATG4D, ATG9A, ATIC, ATOSB, ATP1B2, ATP2B4, ATP5MC2, ATP5MJ, ATP5MK, ATP5PF, ATP5PO, ATP6V0E1, ATP6V1H, ATXN10, AUNIP, AVEN, BAK1,
BAZ1A, BBS7, BCAP31, BCAT2, BCL2L1, BLMH, BLVRB, BOP1, BRD2, BRMS1, BRPF3, BSCL2, BST2, BTG2, BTRC, BYSL, BZW1, C11orf58, C19orf25, C1orf116, C5orf15, C5orf63, C9orf78, CA2, CACTIN,
CAD, CADM3, CALM3, CALR, CAND1, CAPZA1, CAPZB, CAT, CCAR2, CCDC106, CCDC86, CCHCR1, CCND2, CCNDBP1, CCNE1, CCNG1, CCNH, CCRL2, CCT3, CCT4, CCT5, CD24, CD44, CD63, CD82,
CDC20, CDC25B, CDC26, CDC37, CDC42SE1, CDCA7, CDCA7L, CDK2AP1, CDK9, CDKL1, CDKN2C, CDT1, CEBPZ, CENPF, CEP76, CETN3, CFAP298, CFDP1, CFL1, CHAC2, CHAF1A, CHCHD1, CHCHD2, CHCHD4, CHD2,
CHD4, CHERP, CHLSN, CHURC1, CLIC1, CLINT1, CLK3, CLN8, CLNS1A, CLPP, CLUH, CMSS1, CMTM7, CNBP, CNIH1, CNN2, CNOT10, CNOT9, COA3, COA8, COLGALT1, COPA, COPB1, COPG1, COPS4,
COPS6, COPS8, COPS9, COQ7, CORO1A, CORO1C, COX14, COX7A2L, COX8A, COXFA4, CPEB4, CRAT, CREG1, CRIP1, CS, CSK, CST3, CSTB, CSTF1, CSTF2, CTNNBL1, CTSF, CTSZ, CUEDC2, CUL1,
CUL4B, CUTA, CXXC1, CYB5B, CYBA, CYC1, DALRD3, DAPK2, DAXX, DAZAP1, DBI, DBNL, DCAKD, DCPS, DCTN2, DCTN5, DCTN6, DDHD1, DDX1, DDX23, DDX24, DDX27, DDX39A, DDX46, DDX49,
DDX54, DENND1A, DEPDC1B, DERA, DGKZ, DHCR24, DIS3, DLK1, DLST, DMTN, DNAJA2, DNAJB13, DNAJB3P, DNAJB4, DNAJB6, DNAJC15, DNAJC4, DNASE1L1, DPH5, DPM3, DRAP1, DROSHA, DTD1, DTNB, DTYMK,
DUSP8, DYNLL2, DYRK3, E2F2, E2F6, EBNA1BP2, ECD, ECH1, ECSIT, EEF1A1, EEF1G, EEF2, EFHD2, EGFL7, EHBP1L1, EHMT2, EI24, EIF1B, EIF2AK1, EIF2B4, EIF2B5, EIF2S1, EIF2S3, EIF4B, EIF4E,
EIF4EBP1, EIF4EBP2, EIF4G1, EIF4H, EIF5A, EIF5A2, ELAC2, ELAVL1, ELOF1, ELP3, EMD, EMP3, ENO1, EPB41, EPB42, EPRS1, ERAL1, ERGIC1, ERH, ERO1A, ESF1, ETFB, ETFBKMT, EVI5, EXOC6,
EXOSC2, EXOSC3, EXOSC5, EXOSC6, EXOSC7, EXT2, EZH1, EZH2, FAM220A, FASTKD4, FBL, FBXL14, FBXL15, FBXL3, FBXL6, FBXO34, FCF1, FCHO2, FECH, FEM1B, FEN1, FKBP1A, FKBP4, FN3K, FNTA,
FPGS, FRMD4A, FRYL, FTL, FTO, FTSJ3, FZD5, FZR1, GABARAPL2, GABBR2, GADD45A, GALK1, GALNT10, GALNT2, GART, GCLM, GCNT1, GCSH, GEMIN5, GET3, GFAP, GFM1, GFUS, GGA1, GHITM,
GMPR, GMPS, GNA12, GNAI2, GNG10, GOLT1B, GOT1, GOT2, GPAA1, GPR146, GPR150, GRAP2, GRB10, GRINA, GRK2, GSTO1, GTF2F2, GTF2I, GTF3A, GTPBP2, GUSB, GYG1, GYPA, H1-0, H2AC14,
H2AC4, H2AC6, H2BC11, H2BC7, H3-3A, H4C4, HACD3, HACE1, HADH, HAGH, HARS1, HAX1, HBA1, HBB, HDAC1, HDAC11, HDAC2, HDAC3, HDGFL2, HEATR3, HELLS, HEMGN, HERC1, HGH1, HIBADH,
HIKESHI, HINT1, HIPK1, HIRA, HK1, HLA-A, HLA-E, HM13, HMBS, HMGA1, HMGB3, HMGCL, HMOX1, HNRNPLL, HSBP1, HSD17B4, HSF1, HSPA14, HSPA4, HSPA9, HSPBAP1, HTATSF1, HUWE1, IARS1, IBTK,
ICAM4, IDE, IDH2, IDH3B, IFNGR1, IFT140, IGF2, IGFBP4, IKBKG, IKZF1, ILF2, ILF3, ILKAP, IMP4, INPP5D, INTS10, INTS15, INTS6L, IPO11, IPO7, ISG20L2, ISOC2, ISYNA1, ITM2B, ITSN1,
JAGN1, JOSD2, KARS1, KCTD10, KCTD9, KDELR2, KHDRBS1, KHSRP, KIAA0040, KLF3, KLHDC3, KLHL23, KLHL25, KLHL7, KNOP1, KPNA2, KRTCAP2, LARS1, LCP1, LDB1, LDHA, LDLRAD4, LEO1, LGALS1, LGMN,
LIG1, LMAN1, LMAN2, LMNB1, LMO4, LOC101928991, LOC102288414, LONP1, LOXL2, LPIN2, LRP10, LRPPRC, LRRC59, LSG1, LSM12, LSM2, LSM5, LSM6, LTV1, LY6E, LYAR, LYPLA2, MACROH2A1, MAFG, MAFK,
MAGOH, MAP4K5, MAPK8IP3, MAPRE2, MARS1, MBD3, MCM10, MCM2, MCM3, MCM4, MCM5, MCM7, MDH1, MDH2, MED12, MED4, MED8, METAP1, METTL2A, MGLL, MGST3, MICAL3, MICU2, MIEN1, MIF,
MIMS2, MINPP1, MKI67, MKNK2, MMEL1, MNS1, MORF4L2, MPHOSPH10, MPP1, MPP2, MPPE1, MPST, MRPL11, MRPL13, MRPL14, MRPL15, MRPL27, MRPL28, MRPL3, MRPL33, MRPL34, MRPL37, MRPL38, MRPL49, MRPL54,
MRPS10, MRPS14, MRPS17, MRPS2, MRPS24, MRPS27, MRPS28, MRPS30, MRPS9, MSH2, MSN, MST1, MTA1, MTAP, MTHFD1L, MTX1, MXD1, MXD3, MXI1, MYB, MYC, MYDGF, MYH9, MYL6, MYO1D,
NAA15, NABP2, NANS, NAP1L1, NAP1L4, NAPRT, NASP, NAT10, NAXE, NBR1, NCLN, NCOA5, NCOA7, NDUFA10, NDUFA12, NDUFA5, NDUFAB1, NDUFB10, NDUFB3, NDUFS2, NDUFS8, NEDD8, NFE2, NFU1, NGDN,
NIFK, NMD3, NME2, NME4, NME6, NMT1, NOAZFP, NOC3L, NOL10, NOL6, NOL9, NOLC1, NOP53, NOP9, NPEPL1, NPRL3, NQO1, NRGN, NSD1, NSMCE4A, NT5C, NT5C2, NT5C3A, NT5DC2, NUBP2,
NUCLEOLIN, NUDCD1, NUDCD2, NUDT1, NUDT16L1, NUDT21, NUDT3, NUP160, NUP188, NUP205, NUP37, NUP85, NUP93, NUSAP1, NVL, NXT1, OAT, ORC3, ORC5, OTUB2, OTUD4, OXA1L, OXCT1, PA2G4, PABPN1,
PAF1, PALS2, PAQR3, PARK7, PARN, PARP1, PARP16, PARP2, PBX2, PC, PCMTD2, PDCD11, PDCD2, PDIA4, PDK1, PDZK1IP1, PEBP1, PELP1, PEPD, PFAS, PFDN1, PFDN5, PFDN6, PFKL, PFKM,
PFN1, PGD, PGK1, PHB1, PHF10, PHOSPHO1, PHPT1, PIGQ, PIM1, PIP5K1A, PIR, PITPNA, PITPNB, PKHD1L1, PKM, PKN1, PLD3, PLEK2, PMPCB, PNO1, PNPLA8, PNPO, PODXL, POLD1, POLD2,
POLDIP3, POLE2, POLR1G, POLR1H, POLR2E, POLR2F, POLR2H, POLR3E, POM121, POPDC2, POR, PPAN, PPAT, PPIA, PPIE, PPIH, PPIL1, PPIL3, PPOX, PPP1CA, PPP1CC, PPP1R7, PPP1R9B, PPP2CA, PPP2R2A,
PPP2R5D, PPP3R1, PPP5C, PPRC1, PRCC, PRDX2, PRDX6, PREB, PREP, PRIM2, PRKAR1A, PRKCSH, PRMT1, PRMT3, PRNP, PROKR1, PRPF38A, PRPF6, PRPS2, PRPSAP1, PRRC2A, PRRC2C, PRTN3, PRXL2A, PSAP,
PSAT1, PSD4, PSEN2, PSMA1, PSMA2, PSMA3, PSMA4, PSMA5, PSMB3, PSMB4, PSMB5, PSMB7, PSMC2, PSMC4, PSMC5, PSMD12, PSMD13, PSME1, PSME2, PTBP1, PTCD3, PTGES3, PTMA, PTOV1, PTPN11,
PTPN6, PTPN7, PUM3, PUS1, PWP1, PYCR2, PYCR3, PYM1, QARS, QDPR, R3HDM4, RAB3IL1, RAB7A, RABL6, RAC2, RAD23A, RAD23B, RAD51, RAE1, RANBP10, RANBP3, RAP1GDS1, RAPGEF1, RAVER1, RBCK1,
RBIS, RBM19, RBM28, RBM38, RCC1, RCC2, RCL1, REXO2, RFC2, RFC5, RFX2, RGS10, RHD, RIOK2, RIOX1, RNF123, RNF126, RNF130, RNF187, RNPEP, RP9, RPIA, RPL10A, RPL13A, RPL15,
RPL19, RPL24, RPL27, RPL29, RPL3, RPL32, RPL35, RPL37A, RPL4, RPL6, RPL7, RPLP1, RPLP2, RPN1, RPP14, RPP21, RPP25L, RPP30, RPS11, RPS14, RPS16, RPS18, RPS19BP1, RPS23, RPS24,
RPS25, RPS26, RPS27A, RPS28, RPS3, RPS4X, RPS8, RPS9, RRM1, RRN3, RRP15, RRP9, RRS1, RSL1D1, RTCA, RTCB, RTF2, RTRAF, RUNX1T1, RUVBL1, RUVBL2, SAE1, SAMM50, SAP18, SAR1A,
SAR1B, SARS1, SAT1, SCAMP3, SCAP, SCARB1, SCD5, SDHA, SDHAF4, SDHB, SDHC, SEC11A, SEC11C, SEC13, SEC23A, SEC24C, SEC61A1, SELENOH, SEMA4B, SENP7, SERBP1, SERTAD2, SERTAD3, SET, SETDB1,
SF1, SF3A1, SF3B2, SF3B3, SFXN1, SGF29, SGTA, SH3BGRL3, SH3BP1, SH3TC2, SH3YL1, SHB, SHMT2, SIVA1, SKIC8, SLC16A10, SLC16A3, SLC19A1, SLC1A5, SLC22A4, SLC25A11, SLC25A13, SLC25A17, SLC25A3, SLC25A37,
SLC25A39, SLC25A5, SLC29A1, SLC2A1, SLC2A4, SLC35H1, SLC38A1, SLC39A8, SLC43A1, SLC4A1, SLC60A2, SLC6A9, SLC71A2, SLC7A1, SLC9A8, SLIRP, SMAD2, SMARCA4, SMARCA5, SMARCD2, SMCHD1, SMOX, SMU1, SMYD2, SNAP23,
SNCA, SNRPA, SNRPA1, SNRPB, SNRPB2, SNRPC, SNRPD1, SNRPD2, SNRPE, SNRPF, SNRPG, SNU13, SNW1, SNX15, SNX17, SNX22, SNX6, SORBS1, SORD, SOWAHA, SOX6, SPAG7, SPATA13, SPCS2, SPI1,
SPSB3, SPTB, SRA1, SRM, SRP72, SRP9, SRPK1, SRSF3, SRSF4, SRSF9, SRXN1, SS18L2, SSB, SSBP4, SSH1, SSR1, SSR2, ST3GAL1, ST3GAL5, ST3GAL6, STK3, STMN1, STON2, STRA13, STT3A,
STXBP2, SUCLA2, SUCLG1, SUMO1, SURF1, SURF2, SURF6, SWI5, SYCE2, SYMPK, SYNCRIP, SYNJ1, SYT14, TAB3, TAC1, TAF10, TAF12, TAGLN2, TAMM41, TARS1, TARS2, TARS3, TAX1BP1, TBCA, TBCB,
TBCEL, TBL1X, TBL3, TCERG1, TCF19, TCF25, TCF7L2, TCOF1, TCP11L2, TEX10, TFDP1, TFDP2, TGFB1, THAP12, THBS1, THG1L, THOC3, THOC5, THOC7, THOP1, THRA, TIGD3, TIMM21, TIMM23, TIMM44,
TIMM50, TIMM8A, TIMM9, TIPIN, TK1, TLE5, TMA7, TMBIM4, TMCC2, TMCO6, TMED10, TMED2, TMED9, TMEM131L, TMEM147, TMEM242, TMEM258, TMEM70, TMOD1, TNFRSF14, TNPO1, TNPO3, TOMM40, TOMM7, TOMM70,
TOP2B, TP53, TP53BP1, TPI1, TPM4, TPR, TPST2, TRA2A, TRAK2, TRAPPC3, TRAPPC4, TRAPPC6A, TRIM10, TRIM27, TRIM28, TRIM56, TRIM58, TRMO, TRMT1, TSPAN3, TSPAN31, TSPAN33, TSR1, TTC27, TTLL12,
TUBA1A, TUBB, TUT1, TXLNA, TXN2, TXNDC5, TXNRD1, TXNRD2, TYSND1, UBAP1, UBAP2, UBAP2L, UBE2C, UBE2D2, UBE2E1, UBE2E3, UBE2G2, UBE2H, UBE2I, UBE2L6, UBE2M, UBE2N, UBE2O, UBE2Q2, UBQLN4,
UBTF, UCHL3, UCHL5, UCP2, UFC1, UGCG, ULK1, UMPS, UNC119, UNC5CL, UNG, UNKL, UQCC2, UQCR10, UQCR11, UQCRB, UQCRC1, URI1, UROD, USP1, USP10, USP39, USP5, UTP14A, UTP4,
VAC14, VAMP5, VANGL1, VARS1, VASP, VDAC1, VIM, VMA22, VPS25, VPS4B, VPS72, WBP1, WBP2, WDR1, WDR12, WDR18, WDR26, WDR4, WDR46, WDR5, WDR6, WDR74, WDR75, XPA, XPO1,
XPO7, YARS2, YBX1, YEATS4, YIF1B, YIPF4, YOD1, YPEL3, YPEL4, YTHDF1, YTHDF2, YWHAG, ZC3H14, ZDHHC14, ZFP36L2, ZMIZ2, ZMPSTE24, ZMYND19, ZNF217, ZNF341, ZYX
